Organism: Schizosaccharomyces pombe
Source: Gene Ontology annotations
Aspect: biological process
Evidence codes: IBA biological aspect of ancestor; IEA electronic annotation

Genes annotated directly (1):
- erd2 (HDEL receptor): involved in, IEA; IBA

Genes annotated directly: involved in, IBA (4):
- emp24 (COPII-coated vesicle-associated protein Emp24)
- erp2 (COPII-coated vesicle-associated protein Erp2/3/4)
- rer1 (Rer1 family protein)
- yos9 (putative misfolded glycoprotein sensor Yos9)

GO term: protein retention in ER lumen
The retention in the endoplasmic reticulum (ER) lumen of soluble resident proteins. Sorting receptors retrieve proteins with ER localization signals, such as KDEL and HDEL sequences or some transmembrane domains, that have escaped to the cis-Golgi network and return them to the ER. Abnormally folded proteins and unassembled subunits are also selectively retained in the ER.
Identifier: GO:0006621
Parent terms: is a maintenance of protein localization in endoplasmic reticulum
